# cytoskeleton (GO:0005856)

Organism: Caenorhabditis elegans
Source: WormEnrichr library GO Cellular Component 2018
Set type: genes annotated to a Gene Ontology cellular component

Genes (37):
nab-1 crp-1 unc-59 unc-115 add-1 cdc-42 exc-5 T08G11.3 frm-2 frm-4 pat-6 tmd-2 vab-19 chw-1 maph-1.1 zyg-8 frm-1 H03A11.2 spas-1 C18B2.5 arl-3 sdpn-1 mlc-5 unc-61 dyn-1
fcho-1 elp-1 unc-94 gsnl-1 act-4 mig-2 zyx-1 Y71H2AM.12 add-2 hil-1 deb-1 act-1
